Gene set: heterochromatin organization
Species: Homo sapiens
Database: Harmonizome dataset GO Biological Process Annotations
Description: Any process that results in the specification, formation or maintenance of the physical structure of eukaryotic heterochromatin, a compact and highly condensed form of chromatin. (Gene Ontology, GO_0070828)
Link: http://amigo.geneontology.org/amigo/term/GO:0070828
Set type: biological process
Association: gene-biological process associations from curated gene annotations
Measurement: association by literature curation

Genes (12):
HP1BP3, CDKN2A, TNRC18, HELLS, HMGA2, MTHFR, SETD7, BAZ2A, BAHD1, WDHD1, HMGA1, CENPV
